BL482 (MAP3K7IP3)
Homo sapiens, Harmonizome dataset NURSA Protein Complexes

Set type: protein complex
Association: protein-protein complex associations by identification of protein in complex recovered using IP-MS
Measurement: protein complex by immuno-precipitation followed by mass spectrometry

Genes (152):
ACTBL2, ACTG1, ACTG2, AHNAK, AIMP1, AIMP2, AMBRA1, ANKRD62, ANP32B, ARHGEF2, ARL16, BAG6, C4B, CAPRIN1, CCAR2, CCT2, CENPM, CEP170, CLASP1, CLASP2, CLINT1, CLTC, CNOT1, COPZ1, CRBN,
CRMP1, CUL2, DARS1, DDB1, DDX17, DDX3Y, DHX9, DPYSL2, DSG1, EEF1A1, EEF1A2, EEF1E1, EEF1G, EIF2S1, EIF4G1, ELOB, ELOC, EPRS1, F8A2, FASN, FIS1, GSN, HAGHL, HNRNPK, HNRNPU,
HSP90AA1, HSP90AB1, HSPA1B, HSPA1L, HSPA2, HSPA4, HSPA5, HSPA6, HSPA8, HSPB1, HTT, IARS1, INO80, IPO5, IQGAP1, IRF2BP1, IRF2BP2, IRF2BPL, KARS1, KIAA1143, KIF11, KPNB1, LAD1, LARS1, LMNA,
MAP3K7, MARS1, MATR3, MCTP2, MYH11, MYH14, MYH9, MYO1E, NCAPG, NOC4L, NONO, NOP14, PCBP1, PCBP2, PCBP4, PFKP, PLEKHA4, POF1B, PPFIBP1, PRKAR2A, PRMT5, PRPF19, PTBP1, PUM1, QARS,
RANBP6, RARS1, ROCK2, RPL11, RPL19, RPL31, RPL7, RPLP0, RPLP1, RPLP2, RPS14, RPS4Y1, RRN3, RUVBL1, RUVBL2, SEC16A, SF3B1, SFPQ, SMC2, SPAG5, SPEF2, SPTBN1, TAB1, TAB3, TBC1D15,
TOGARAM2, TRIM21, TRIM28, TRIM37, TRIM41, TRIP11, TRIP13, TUBA1C, TUBA3E, TUBB, TUBB2A, TUBB3, TUBB4B, TUBB6, TUBB7P, TXLNA, TXN, UBA52, UBAP2L, VARS1, VIM, VPS52, WAC, WNK1, XPO4,
YWHAB, YWHAG
